Phenotype: abnormal platelet aggregation
Species: Rattus norvegicus
Database: Rat Genome Database, Mammalian Phenotype annotations
Description: any functional anomaly in the adhesion of one platelet to one or more other platelets via adhesion molecules
Identifier: MP:0009548
Synonyms: abnormal blood platelet aggregation; abnormal thrombocyte aggregation
Parent terms: is a abnormal platelet activation

Genes whose perturbation gives this phenotype (1):
- Gla (galactosidase, alpha): PMID:34320241
